# ELF5 (E74 like ETS transcription factor 5)

Organism: Homo sapiens
Source: ChEA3 tissue library, colon
Content: genes co-expressed with the factor in samples of this tissue

Co-expressed genes (300):
TTL, ZNF37A, A2ML1, DSTYK, SSX4, SSX4B, RP11-429P3.2, DDX4, CFAP92, ZNF471, DNAH3, ZC3H14, MYO16, TDRD12, CYP46A1, CPSF2, CTCFL, TPTE, CCDC30, TNR, SNX31, AP002962.1, RP11-241F15.1, ZNF37BP, TRAPPC3L,
CFL1P1, SPATA16, FBXW12, ST8SIA5, PDCD6IPP2, ERVW-1, METTL8, NXNL2, DEFB108B, ZNHIT3, DMC1, RBM28, ADAM3B, TMEM213, CFAP69, VN2R3P, ACTR3B, PGBD2, BRDT, ZNF780A, FAM47E, UNC80, HYDIN, KRTAP5-7, SCD5,
CTD-2554C21.2, GPR137C, WHAMMP3, ATP5F1AP10, DBT, PLEKHD1, AC008072.1, TRIM53AP, TDRD1, SLC22A25, NAPG, RPS2P45, MED28, TYRO3, SPTLC3, LRGUK, RP11-606M12.1, RP5-1063M23.3, XRCC2, SUCLG2P4, HEPHL1, CYB5R5, GRM1, RP11-339F13.2, GOLGA8IP,
ZNF74, MTND1P28, USP26, CCDC38, NDE1P2, EPPIN, FBXO15, EFCAB3, RGSL1, AC004076.7, POTEC, METTL6, TIGD1, TMPRSS11B, SPATA6L, PSG6, RPS4XP5, RPL31P54, ZC3H11D, PRAMEF14, TP63, SNTN, GALR1, LCE6A, ZYG11A,
ANKRD18B, OR7D2, ZNF430, PXYLP1, KCNV1, RDH16, RCN2, L2HGDH, GOLGA8G, RP11-678L1.1, ANKRD20A19P, PRKX, TRIM64B, RP11-169L17.3, AC073387.2, TPH2, KCNMB3, SCRG1, KIF6, EFCAB10, CCDC144A, HTN1, AACS, ANKRD20A3P, CRISP1,
ASPA, CACNB4, CCDC169, ANKLE1, KCNK18, ZNF812P, BEST3, GTF2IP7, PRDM14, AC015922.5, SULT1C5P, FGF13, CTB-167G5.6, MGAT4EP, FNTA, RGS22, EFCAB6, FAM186A, SLC22A2, AVL9, DYNAP, ABCA17P, IQCF3, ATF4P1, ATF4P2,
WHAMMP2, RPL3L, THUMPD1, APELA, CFAP251, RP11-769N22.2, KIAA2012, RP11-574M7.1, LCLAT1, DCAF4L2, CFAP221, RSPH14, ZFP42, RP11-15E1.6, CREG2, HNRNPA1P54, ZNF365, ZP2, CXorf66, PATE4, DNMT3A, MCF2L2, AC008132.13, SCART1, CRPPA,
LDHBP3, DUXAP9, RP11-74M13.4, SLC9A7, ADAMTS16, MTRFR, KIR3DX1, TMEM106B, GRM6, ZNF99, KLRD1, PKD1L2, RP11-44F14.1, SLFN12L, TRPM1, SLC1A6, PPIAL4G, INTU, FAM227A, SLC4A1AP, SRD5A1, EML6, CTB-95D12.1, ADAM32, GBP6,
TGM5, RP11-266L9.1, LDHAL6A, SLC7A14, SLC35D4, CIMIP5, ALDH7A1, ZNF562, ZNF714, SSTR2, HSPA4L, NANOG, OOSP1P1, RP11-484L7.2, RHD, AKR1B15, EIF4E, RP11-78E6.1, OR1X1P, ADAM7, RP11-731C17.1, ZNF534, RGPD3, KCNJ14, TECRL,
GADL1, ZNF658B, XKR5, SSX6P, NTRK3, SFXN2, SLC25A30, HTRA4, CTC-518B2.8, TCTN1, FAR2P1, ZNF445, OPRM1, PINLYP, AGBL1, TRPM3, CCDC122, LDHAL6CP, ZNF121, TOGARAM2, RP11-448N11.2, FAM151B, ZPBP2, TPRXL, AP003068.18,
HRH4, DELEC1, AL022344.2, RIPPLY3, ZNF630, ACBD7, DGCR5, MAGI2, GSTO2, EFCAB12, AP4S1, SHC4, RP11-483G21.3, B3GAT1, TBC1D7, CNGB1, HNRNPA1P30, SEC14L6, SLC47A2, NANOGP1, ARHGAP28, CACNA1A, RP11-163G10.4, RAD51D, TLL2,
ZNF286B, FAM161A, FBXO40, TRIM73, CSMD3, CTD-2206N4.4, STK31, RP11-460G11.2, SLC35E1, CPN2, FAM241A, DUXA, RP11-81A1.3, ZNF568, MGAT4C, EEF1AKMT3, GRHL1, PLA2G4D, RP11-241F15.3, MACROD2, TEX9, SLC12A3, IGFL4, POTEI, VRTN
